Organism: Mus musculus
Source: miEAA, miRWalk Diseases mature

microRNAs (1):
mmu-miR-96-5p

microRNA set: Deafness
